Organism: Homo sapiens
Source: Enrichr library Elsevier Pathway Collection
Set type: genes taking part in a curated pathway
Resource: http://www.transgene.ru/disease-pathways/

Genes (14):
- BDNF (brain derived neurotrophic factor)
- MAP2K3 (mitogen-activated protein kinase kinase 3)
- MAP2K6 (mitogen-activated protein kinase kinase 6)
- MAP3K14 (mitogen-activated protein kinase kinase kinase 14)
- MAP3K5 (mitogen-activated protein kinase kinase kinase 5)
- MAPK14 (mitogen-activated protein kinase 14)
- NFKBIA (NFKB inhibitor alpha)
- NGF (nerve growth factor)
- NGFR (nerve growth factor receptor)
- NTF3 (neurotrophin 3)
- NTF4 (neurotrophin 4)
- TRADD (TNFRSF1A associated via death domain)
- TRAF2 (TNF receptor associated factor 2)
- TRAF6 (TNF receptor associated factor 6)

Gene list: NGFR -> NF-kB Signaling
